tmprss13
Homo sapiens, Harmonizome dataset GeneRIF Biological Term Annotations

transmembrane protease, serine 13. This gene encodes a member of the type II transmembrane serine protease family. Transmembrane serine proteases are regulated by protease inhibitors and known to function in development, homeostasis, infection, and tumorigenesis. Multiple transcript variants encoding different isoforms have been found for this gene. [provided by RefSeq, Oct 2011] (NCBI Entrez Gene Database, 84000)

Set type: biological term
Association: gene-biological term associations from literature-supported statements describing functions of genes
Measurement: association by literature curation

Genes (3):
- SPINT1 (serine peptidase inhibitor, Kunitz type 1)
- HGF (hepatocyte growth factor)
- TMPRSS13 (transmembrane serine protease 13)
